Organism: Mus musculus
Source: miEAA, NPInter precursor

microRNAs (2):
- mmu-mir-125b-1
- mmu-mir-125a

microRNA set: Lmo4
